Organism: Xenopus laevis
Source: Gene Ontology annotations
Aspect: molecular function
Evidence codes: IEA electronic annotation

Genes annotated directly (2):
- fn3k.L (fructosamine 3 kinase L homeolog): enables, IEA
- fn3krp.S (fructosamine 3 kinase related protein S homeolog): enables, IEA

GO term: protein-ribulosamine 3-kinase activity
Catalysis of the reaction: ATP + a [protein]-N6-D-ribulosyl-L-lysine = ADP + a [protein]-N6-(3-O-phospho-D-ribulosyl)-L-lysine.
Identifier: GO:0102193
Parent terms: is a phosphotransferase activity, alcohol group as acceptor; is a catalytic activity, acting on a protein
